Module: E2F1 targets (Q4) (M10.1)
Species: Homo sapiens
Database: Blood transcription modules (Li and others, 2014)

Genes (21):
ERBIN, MELK, POLE2, PKMYT1, DCLRE1A, WEE1, SLBP, E2F7, KNTC1, RAD51, POLA2, FBXO5, CIT, MCM4, CDC6, NASP, STMN1, PCNA, SKP2, RANBP1, PRIM1
